CYP2R1 (Homo sapiens): relations recorded in curated interaction databases

CYP2R1 interacts with HNF4A (BIND) [PMID 14988562].